# PD230877

Organism: Homo sapiens
Source: Probes & Drugs

Targets (9):
- TDP1 (tyrosyl-DNA phosphodiesterase 1): biochemical pActivity 5.05
- ALDH1A1 (aldehyde dehydrogenase 1 family member A1): biochemical pActivity 4.9
- KDM4E (lysine demethylase 4E): biochemical pActivity 4.85
- APEX1 (apurinic/apyrimidinic endodeoxyribonuclease 1): biochemical pActivity 6.25
- POLB (DNA polymerase beta): biochemical pActivity 4.7
- NPSR1 (neuropeptide S receptor 1): biochemical pActivity 5.3
- MAPT (microtubule associated protein tau): biochemical pActivity 5.4
- L3MBTL1 (L3MBTL histone methyl-lysine binding protein 1): biochemical pActivity 4.55
- RECQL (RecQ like helicase): biochemical pActivity 4.6
